Gene list: Microtubule-based Protein Transport (GO:0099118)
Species: Homo sapiens
Database: Enrichr library GO Biological Process 2026
Set type: genes annotated to a Gene Ontology biological process
Resource: http://www.geneontology.org/

Genes (10):
FHIP1A, HOOK1, CLIP3, HOOK3, HOOK2, CAMSAP3, BAG3, FHIP2A, AKTIP, FHIP1B
